# N-glycan processing (GO:0006491)

Organism: Mus musculus
Source: miEAA, GO Annotations indirect mature

microRNAs (76):
mmu-miR-1188-5p mmu-miR-290a-5p mmu-miR-876-5p mmu-miR-466l-5p mmu-miR-26a-5p mmu-miR-717 mmu-miR-466n-5p mmu-miR-466o-3p mmu-miR-466n-3p mmu-miR-3062-5p mmu-miR-3473a mmu-miR-125a-5p mmu-miR-759 mmu-miR-3059-5p mmu-miR-15a-5p mmu-miR-592-5p mmu-miR-804 mmu-miR-758-3p mmu-miR-882 mmu-miR-466d-5p mmu-miR-880-3p mmu-miR-20a-5p mmu-miR-706 mmu-miR-1195 mmu-miR-188-5p
mmu-miR-93-5p mmu-miR-669n mmu-miR-665-3p mmu-miR-149-5p mmu-miR-10b-5p mmu-miR-24-3p mmu-miR-106b-5p mmu-miR-425-5p mmu-miR-669g mmu-miR-33-5p mmu-miR-7b-5p mmu-miR-3089-5p mmu-miR-599 mmu-miR-466i-5p mmu-miR-351-5p mmu-miR-340-5p mmu-miR-10a-5p mmu-miR-509-5p mmu-miR-376c-3p mmu-miR-181a-5p mmu-miR-363-5p mmu-miR-1943-5p mmu-miR-709 mmu-miR-3082-5p mmu-miR-741-3p
mmu-miR-670-5p mmu-miR-466k mmu-miR-292a-5p mmu-miR-466m-3p mmu-miR-5135 mmu-miR-301b-3p mmu-miR-1199-5p mmu-miR-19b-3p mmu-miR-9-5p mmu-miR-374b-5p mmu-miR-124-3p mmu-miR-139-5p mmu-miR-3090-3p mmu-miR-298-5p mmu-miR-1941-3p mmu-miR-20b-5p mmu-miR-369-3p mmu-miR-3572-3p mmu-miR-17-5p mmu-miR-136-5p mmu-miR-339-5p mmu-miR-30e-5p mmu-miR-106a-5p mmu-miR-1970 mmu-miR-125b-5p
mmu-miR-185-5p
